Organism: Homo sapiens
Source: Rat Genome Database disease ontology annotations
Evidence codes: IAGP association of genotype and phenotype

Genes annotated directly (1):
- LAS1L (LAS1 like ribosome biogenesis factor): IAGP from ClinVar

Disease: Respiratory Alkalosis
A state due to excess loss of carbon dioxide from the body. (Dorland, 27th ed)
Identifier: DOID:9008525
Synonyms: respiratory alkaloses
Parent terms: is a Hyperventilation; is a Alkalosis
